Organism: Homo sapiens
Source: ChEA3 tissue library, hematopoietic
Content: genes co-expressed with the factor in samples of this tissue

Co-expressed genes (300):
RPL7P14, AC008984.6, AXL, CHRM4, CCNJP2, ASAP1, LRRC18, GARIN5B, VASH1, RPL31P60, NECAB3, GAPDHP60, PPM1J, CILP, AC011330.5, RP11-158M2.6, PRDX3P1, CNTNAP3P1, TRRAP, KLF4, RP11-598D12.4, PLEKHO1, MRPL57P3, RIIAD1, KRT8P33,
KRT8P22, NXT2, OR7E1P, TRIM60P18, RPS26P55, CD300C, RP13-213K19.1, NIN, ENKD1, RNF126, RP11-313M3.1, ZEB2P1, ABRAXAS2, IL6R, AC010240.2, RITA1, ABHD8, PRDX3P2, MRPS34, TRIM14, RPL12P40, RAB11FIP1, HADHAP1, SCARA5, RHOT1,
TADA2A, PRELID1, FHIP2B, RP4-559A3.7, PPP1R16B, EIF4A3, AE000658.30, CD163L1, GTF3A, GADD45GIP1, CD72, RP1-241P17.4, FAM174C, RP11-73B8.2, B4GALT3, TJP3, PCBD1, PHF19, CYCSP10, RPIA, CLUH, GNB2, UBE2M, KCTD9P2, NPM3,
VAC14, MRPS2, RP3-401D24.1, MAF1, PCYT2, SLC6A10P, FBL, RP11-299H22.3, PPP1R2P4, RP11-819M15.1, NT5C2, PPIAP20, FDXR, RP11-101O6.2, CDK2AP1, ZNF598, TMEM125, RP11-424E7.5, EIF5A, SGPP1, RP11-535I24.2, HMCES, TMEM131, DCXR, HLA-DRB1,
CD300LB, IL11RA, CCDC50, SURF4, TUBB6, CYC1, RPL35, ARL6IP4, SLC25A10, CHLSN, CTC-512J12.6, ZNF823, AIFM3, RBM42, ATP8B1, ZNF668, TMEM160, AFF1, GPR183, RALY, ESRRA, RP11-182N22.7, C8orf88, LY96, C16orf86,
EIF3B, RP11-229P13.27, PPIAP7, MGAT1, NOP2, FBXW5, TPRN, MRPL12, HMGB3P8, SNAPC2, COG3, ARMC6, ST3GAL4, UBE2Q2, SDF4, ABHD12, YKT6, NELFB, RPL37A, PDIA3, ELL, RPS2, FCGRT, ATAD3A, EDC4,
LMF2, MTA2, TMSB10, TRAV31, RP5-1068B5.1, RABL6, WDR18, BOP1, MVD, EIF2S2P4, MRPL41, PDSS1, CUL4B, SERPINF1, LRRC59, TRMT61A, GPR42, EFNB1, PFN1, TMEM102, RPP25, RPL27A, MZT2B, GLULP6, HMGB1P16,
SLC2A4RG, HMGB3P11, EEFSEC, UNC93B8, ZNF837, PPIL2, CSPG5, RPS8, RP11-673D15.8, S100A4, KLF16, RP11-1072N2.2, IFITM5, ADAM33, ZNF90P2, RP11-124D2.1, TAS2R43, PGLS, AC013269.5, EMD, UBQLN4P2, CDAN1, RP11-83M16.4, CTD-2008P7.5, RP11-350E12.6,
DIPK2A, TBC1D3P6, MAD2L2, RP11-12D5.4, RP11-467N20.11, CTD-2613O8.1, PTBP1, OAZ1, RP11-775A1.2, AJ239321.3, HNRNPM, CTD-2325A15.3, IQCF5, RP11-6F2.3, RPS12, MAPKAPK2, C1QBP, RPL21P13, OR5A1, ANKRD60, AC016831.3, SLC52A2, RP4-631H13.5, RAN, RP11-368P15.1,
RPSAP68, COMTD1, APH1A, DPYSL2, MED16, PRPF19, ADSS2, SEC61A1, RPS2P35, SART1, RP11-726G23.6, RP11-382M14.1, RP11-60C6.8, RP11-96K14.1, RP11-229A12.2, OR52E8, CTSH, MRPL23, GAPDHP19, C8orf58, CST3, RP13-33H18.1, KCNK1, CA5AP1, COPE,
UBN1, FDPSP5, CEP131, PAQR4, TBL3, RPLP2, PPP2CA, CTU2, FFAR3, BCL2L12, CORO1B, WDR5, ELK1, RNF130, HDAC11, IL27RA, ACOT7, RP3-407E4.4, NDUFB7, FOXN2, SEC14L1, RPS26P21, PSMD3, GPS1, YWHAB,
RP11-712C19.1, IDH2, RAC3, CPTP, EIF4H, ASLP1, CBX2, RPL13, VARS1, SENP3, GPS2P1, IMPDH1, IDH3G, MTND6P7, ARF5, TRIM28, BAX, FPGS, TLE1P1, AKT1, UNC93B1, ARHGDIA, RGS9BP, PWWP2B, ANXA2P1

Transcription factor: ZNF511 (zinc finger protein 511)
